Organism: Homo sapiens
Source: ChEA3 tissue library, brain
Content: genes co-expressed with the factor in samples of this tissue

Co-expressed genes (300):
PRRC2A, OR4H12P, CYP1A1, INPP5J, OR4C15, TTYH3, TMEM132A, DUSP8, GNB1, FBXL19, RP11-810K23.6, NSG1, BAG6, MAZ, UBA1, ATXN2L, PRR12, RP11-144H23.2, SREBF2, AP2B1, TSSK5P, CIC, POLR2A, EEF2, GNAS,
PRKCSH, WDR82, SBF1, FSCN1, IGLON5, ARHGDIA, SELENON, TRIM28, L1CAM, STRN4, RP11-632K21.3, SCAF1, CELF3, INTS1, GREM2, ZMIZ1, TNPO2, GSK3A, CADM4, PACS1, CTC-308K20.3, DBN1, GPSM1, FASN, NF1P12,
CHERP, FZR1, BSG, PPAN-P2RY11, ZC3H7B, TESK1, APC2, SEPTIN9, CLPTM1, TLCD3B, AGRN, ATN1, NLGN2, AKT1, RP11-5A19.5, RUSF1, SF1, DCAF15, FOXD3, SCYL1, ANAPC2, U2AF2, SBK1, BTBD2, OR5AO1P,
SF3A2, MTCL2, TIMP2, DPYSL3, SEZ6L2, GPRIN1, DIPK1B, TRAF7, TUBB2B, NUCB1, STMN4, SLC7A1, PTOV1, LLGL1, CAMSAP3, RAI1, PTBP1P, CACNG7, CDK16, IRF2BP1, PLXNB2, RAVER1, DCHS1, ZMIZ2, FLYWCH1,
PRRC2B, NFE2L1, NUMA1, VMO1, SEMA6C, RP5-1097F14.1, LASP1, DOC2B, GANAB, TAOK2, EVX1, KDM6B, NISCH, PLXNA1, SEC16A, DAB2IP, GBF1, MAST2, CAPN1, LRFN4, MS4A6E, WDTC1, CNTFR, FURIN, TEKTIP1,
TRAF4, ARHGAP33, RP11-702C7.2, TAF6, AKT1S1, MLLT6, GNB2, PNMA1, CACNA1H, FAM89B, MLF2, ZNF865, PLPPR2, TMEM184B, SCRT2, PLCG1, RIPOR1, LRRC4B, GDI1, MEGF8, TMEM259, TMEM94, SAMD14, SDC3, CELSR3,
CAPNS1, TBKBP1, INA, CSNK1E, NDST1, ZNF358, TEX21P, AP2M1, NACC1, GRINA, KRTAP5-10, TLE5, NXPH4, CLIP2, FADS2, OR5AK4P, MTSS2, B4GALNT4, GPR45, CHD3, PPP6R1, PKN1, ZYX, PSAP, GPS1,
DNAJB2, UPF1, EFNA2, SIN3B, ULK1, RUSC2, RAB5C, AP000350.10, SNX18P23, CACNG4, CIZ1, FBRS, SEC61A1, ASIC1, DVL1, USP20, PITPNM1, CTIF, PTPRS, RPL35AP35, EVL, MAF1, RP11-295K3.1, CLUH, SPSB3,
RAPGEF1, SEPTIN3, CD2BP2, GRK2, PLPPR3, PRR36, MARCHF4, BSDC1, B4GALT5, PLD3, GAA, PPDPF, CNOT12, CIRBP, MAPT, SGTA, MAP4, SUN2, CNIH2, CNTN2, LRRC59, PTH2, GALNT2, ADGRL1, PLXNB1,
ACAP3, TUBB3, ZNF664, EIF4G1, MATCAP1, RPL5P31, SLC7A5, SLC4A2, RP3-514P16.1, NCAM1, SENP3, USP5, ADD1, NECTIN1, HDAC10, CHPF, APLP1, PYGB, TNRC18, RAB7A, ATP13A2, MLLT1, EVI5L, ABCA3, RP11-386I14.3,
GGT7, DMPK, ADAM5, ARHGEF17, AC007551.2, CELSR2, HDGF, CACNA2D2, GRIK5, GDPD5, NEO1, NYAP1, GPR137, HMGB3P20, ANKRD52, LHFPL4, REXO1, RPL38P4, GPC1, BAAT, UBAP2L, SKI, MBOAT7, KRT8P10, LRP1,
PKM, ABHD16B, SNRNP70, VPS51, P4HB, MARCKSL1, STMN3, YWHAQ, FKBP8, SLC9A3, RIC8A, MMP15, ISY1-RAB43, DNAJC5, SH2D3C, GRIN2D, CRAT, NRXN2, RAB11B, AFAP1, DDR1, GIT1, ADAM15, SLC35E2B, HNRNPL

Transcription factor: ZNF319 (zinc finger protein 319)
